MTMR12
Homo sapiens, miEAA, NPInter mature

microRNAs (31):
hsa-miR-1207-3p, hsa-miR-125b-5p, hsa-miR-135a-5p, hsa-miR-135b-3p, hsa-miR-154-3p, hsa-miR-1911-3p, hsa-miR-202-3p, hsa-miR-3065-3p, hsa-miR-3074-3p, hsa-miR-3119, hsa-miR-320a-3p, hsa-miR-320b, hsa-miR-320c, hsa-miR-320d, hsa-miR-324-3p, hsa-miR-338-3p, hsa-miR-34a-3p, hsa-miR-34b-3p, hsa-miR-34c-3p, hsa-miR-383-5p, hsa-miR-4458, hsa-miR-449a, hsa-miR-449b-3p, hsa-miR-4500, hsa-miR-487a-3p,
hsa-miR-585-3p, hsa-miR-603, hsa-miR-875-3p, hsa-miR-9-3p, hsa-miR-922, hsa-miR-98-5p
